GO term: protein phosphatase activator activity
Species: Arabidopsis thaliana
Database: Gene Ontology annotations
Description: Binds to and increases the activity of a protein phosphatase.
Identifier: GO:0072542
Parent terms: is a phosphatase activator activity; is a protein phosphatase regulator activity
Aspect: molecular function
Evidence codes: IBA biological aspect of ancestor; IDA direct assay; IPI physical interaction

Genes annotated directly (1):
- AT5G22090 (FAF-like protein (DUF3049)): enables, IDA PMID:29618630; IPI with ABI1 PMID:29618630; IBA

Genes annotated directly: enables, IBA (12):
- ATB' BETA (Protein phosphatase 2A regulatory B subunit family protein)
- AT3G21650 (Protein phosphatase 2A regulatory B subunit family protein)
- AT1G13460 (Protein phosphatase 2A regulatory B subunit family protein)
- AT3G06670 (binding protein)
- ATB' GAMMA (Protein phosphatase 2A regulatory B subunit family protein)
- AT5G25510 (Protein phosphatase 2A regulatory B subunit family protein)
- ATB' ALPHA (Protein phosphatase 2A regulatory B subunit family protein)
- AT4G34270 (TIP41-like family protein)
- AT3G54930 (Protein phosphatase 2A regulatory B subunit family protein)
- AT5G49390 (serine/threonine-protein phosphatase 4 regulatory subunit-like protein)
- AT3G26020 (Protein phosphatase 2A regulatory B subunit family protein)
- ATB' DELTA (serine/threonine protein phosphatase 2A 55 kDa regulatory subunit B prime delta)
